GO term: protein insertion into mitochondrial outer membrane
Species: Gallus gallus
Database: Gene Ontology annotations
Description: The process comprising the insertion of proteins from outside the organelle into the mitochondrial outer membrane, mediated by large outer membrane translocase complexes.
Identifier: GO:0045040
Synonyms: mitochondrial outer membrane protein import; protein import into mitochondrial outer membrane; protein transport into mitochondrial outer membrane
Parent terms: is a outer mitochondrial membrane organization; is a protein insertion into mitochondrial membrane
Child terms with annotated genes: alpha helical protein insertion into mitochondrial outer membrane (2)
Aspect: biological process
Evidence codes: IBA biological aspect of ancestor; IEA electronic annotation

Genes annotated directly (3):
- MTCH1 (mitochondrial carrier 1): involved in, IEA
- MTX3 (metaxin 3): involved in, IBA
- SAMM50 (SAMM50 sorting and assembly machinery component): involved in, IBA

Further genes annotated to more specific terms (1):
- TOMM70 (translocase of outer mitochondrial membrane 70)
